Set: Prevention Of Phagosomal-Lysosomal Fusion R-HSA-9636383
Species: Homo sapiens
Database: Enrichr library Reactome 2022
Set type: genes taking part in a curated pathway
Resource: https://reactome.org/download-data

Genes (9):
UBA52, UBC, RPS27A, RAB7A, UBB, VPS33B, HGS, CORO1A, RAB5A
